Organism: Homo sapiens
Source: Harmonizome dataset Roadmap Epigenomics Histone Modification Site Profiles
Set type: histone modification site profile
Association: gene-histone modification site profile associations by modification of histone near gene in cell or tissue
Measurement: histone DNA-binding by ChIP-seq

Genes (1878):
MCM4, CEP44, LOC100507194, TSLIG3B, MPZL2, AJUBA, TNNI1, LOC283332, TSPYL4, FBXO42, KRABD5, MCM2, C1orf54, SPEG, HIGD1A, DHX29, VWCE, HTATIP2, MRM3, ADORA2B, HMGA2, PRKCG, WDR27, CD164, LOC149950,
GARIN5A, GOLGB1, RAB5A, PMF1, MIR219A2, PPFIBP2, MED30, ELAC1, EBAG9, FADS2, LLPH, QTMAN, CASC3, NDEL1, SLC25A36, DPPA3, EDNRA, ZNF621, ACAA1, EIF2S3, CYBRD1, EIF5, APRT, LPAR3, RAB13,
CRISPLD1, HOXC12, USPL1, PSMB2, ZNF678, H4C11, MIR3124, SGTA, ZFP14, SAP25, PANX1, LRRC25, ZNF706, RASL12, PJVK, GEMIN8P4, PYGM, TAGLN, HSD3B7, CYB5R2, PYROXD2, ENPP1, RPL5, DCP2, METTL3,
STAG2, CLEC4C, MIR365A, DSG2, IKBKE, SESN3, SOS1, NDRG2, LRRC34, SZRD1, MYBPHL, TPR, CAP2, HS2ST1, HNRNPA1, EID2, BTD, VWDE, ATL2, LRIF1, PLEKHA8P1, DCP1B, LRPPRC, RBM12B, CKLF-CMTM1,
MARCKS, HMBS, ACP1, SPAG6, PEX11G, PRM3, IFT70A, PTPMT1, RASAL1, ADNP, MIR4523, DZIP1L, CIB4, EED, KIAA1143, S1PR2, MARCHF7, CFAP251, STX17, CCNG2, NUDT9, SCAF4, NSD3, NCK1, HOXD12,
ANKMY2, IFIT5, WRAP53, GBA1LP, MIR3913-2, ATF4, C15orf40, LHX5, TMEM128, EPHA4, DDX31, C1orf74, GPR3, BCAS4, TMEM209, MIR1469, NINL, CCL20, UBAC2-AS1, IFNAR1, AGPAT1, S100A13, SSC4D, TRIM28, SP9,
POLR1B, MEF2A, ZCCHC9, SFXN1, TRIM15, TRIM45, ENO4, APOA5, PHOSPHO2-KLHL23, EIF3D, PSD3, OSBPL9, DTNB, MDM4, DDX60, CBX3, GNL2, TCF3, YIPF1, HSD17B4, BZW2, RPS16, RASSF9, LOC100505658, FLVCR1,
PRKRA, GINS1, SIX1, DNAI4, RNF138, SUPT16H, PCYOX1L, HECTD2, PNPLA6, CRIPTO, C4orf46, MMAA, E2F5, MMP2, PELI1, TM9SF1, ANXA6, FBXL5, DCBLD2, TMEM79, ERCC3, SENP5, CACUL1, MIR1468, TMEM216,
POFUT3, TMEM9, PON1, LENEP, CEP57, ACSBG1, RBM7, CTDSPL2, COX7A2L, EXOC5, USP11, NDUFB2, TRIM56, SARS1, ERCC5, ZNF513, OBI1, NEBL, SMIM13, FAIM2, TMX2-CTNND1, ZHX2, ZNF830, RNF5P1, ZNF536,
ZC3HAV1L, FNDC11, LINC01465, CD34, KLK8, KPNA3, GANC, DCAF4L1, PIGV, ETFDH, FST, C17orf107, CHM, PA2G4, PPP1R8, ARMC8, HERPUD1, KPNB1, HMMR, TCAF1, IMMP1L, STAG3, RBM12, CTHRC1, DCTN6,
TNPO2, MAPK10, ZNF613, GCNT2, KCTD14, ARHGAP5, RNMT, F7, TOP3A, UFD1, YJU2, EEF1AKMT2, RGMA, RTRAF, ISCA1, ACADL, TUFT1, GLOD4, BRWD1-AS1, HDAC1, DNTTIP2, CLUH, C1orf87, RBM43, SNX5,
OTX2, ASB3, SIRT2, HDAC2, SLC2A12, CYP27A1, COL25A1, CSTF1, SLC25A38, CSNK1E, GOSR1, LOXHD1, PCDH1, ZNF2, NEK11, ETS2, FLCN, ATM, DELE1, AK5, CNNM2, MRPL27, RPL32, MGAT1, ATAD2,
CAD, TNFRSF10C, CDK3, SDHC, VCPKMT, HNRNPA1P10, ASTE1, TEAD2, FANCD2, DMC1, SELENOV, CDK5RAP2, UBR5, BCL2L13, POP7, AKAP10, RNH1, TSPAN3, PSTK, ADAMTS16, BSCL2, ZBTB6, MTBP, BCL9, PYROXD1,
CCT6A, GPR179, METTL27, NHLRC3, RPAIN, FTL, MYCN, TMCO6, CRIP2, RUSF1, RUVBL2, RSRC2, JAK3, LINC02872, SAMTOR, YARS1, NUMB, BLTP3A, THBS3, PRNP, IBA57, LCMT2, TFAP2A, DDX3X, MGME1,
TM9SF4, CLVS2, IL22RA1, GTF2E1, ELP4, SERPINA1, GLO1, DDX59, ARHGAP32, NTAQ1, SLC39A8, SSBP2, FAM174C, HTR2C, PNRC2, ATG13, PRMT9, TEX30, SND1, OTUD7B, SHROOM1, ARHGAP27, SLC20A2, LATS2, PDE7A,
CDC27, KLF4, ATL3, ZNF292, AAAS, MIR9-2, AMOTL2, CCDC59, GPR108, ISG20, PAFAH1B3, MFSD8, FBXO33, WAC, KIAA0586, PNISR, FYB2, PDE3B, CSNK2A1, CDK18, ZNF512, FANCG, IFT80, SLC1A1, LCK,
STK33, UNC13A, PTPRG, NUDT18, PCGF1, GPATCH2, XPO4, BRD8, COQ8B, JPH2, EPC1, ARMC2, MRPL58, SH2D1B, CD44, TNFSF13, UQCRC2, CD177, PCNX4, ADCY4, SARAF, TMX2, NBR2, RBM23, QPRT,
IP6K2, NECAP1, CTC1, TREX1, PCK2, CHST14, FEM1B, TUBGCP3, SIRT5, SIAH1, SNRNP35, SUGT1P3, TMEM106B, SLC16A1, POU2F1, SMAD1, ASB16-AS1, PDCD4, FDXACB1, RET, KHDC4, SH3BP5L, SLC7A9, AGTPBP1, RNF32-DT,
CFAP92, GLI3, MAP3K20, DUSP2, HSPA2, ETV6, GYS1, SHISAL2A, RHOA, DDX54, MARCHF3, ITGB8, DLL3, POU6F1, IL40, ZFC3H1, KIAA1328, CRIP3, HNRNPA0, SREBF2, ISG15, MXD3, FAU, FOXRED1, UBA6,
GJC1, MIR3913-1, ADPRH, EXOSC9, MRPL49, HDLBP, FAM47E-STBD1, LONP1, RAD51C, BCKDHB, GNG2, PPP1CB, SNRPB2, TBC1D17, GTPBP4, MRPL30, HAAO, FAM32A, SLX4IP, OXGR1, CCNB1, ZNF786, DHX15, MTARC1, TNNC1,
CPLANE2, ICAM1, METTL4, CFAP68, KNTC1, ATP5PF, DNAJA2, PDIK1L, S100A2, DCAF13, ARL6, ZNF215, CKAP2, GOLT1A, CACNB4, SLC25A32, TCTA, RPL30, RBM15, HARBI1, MIR4672, MFAP4, TBC1D16, SPTB, TMEM67,
DBF4, ZNF418, LRP12, NUP35, POLD4, DDX60L, HSPA4, HSD17B12, SDCBP, LPAR2, SLC71A1, FAM53C, WBP1, USP32, STAT6, SBF2, GH2, MAN2A1, COPG1, UBE2K, HYAL2, ERVMER34-1, SAE1, OPA1, TBX10,
AP4M1, CPNE1, RELA, WTAP, ZNF460, ECT2L, TSPAN5, SMIM14, RNF217-AS1, APOE, PCDHB1, JRKL, TSEN34, HSPD1, R3HDM1, YPEL3, HLCS, KLK6, UBXN10, LINC02875, CYP26C1, GPBP1, SEC23IP, TNRC6B, OSBPL1A,
MAP3K13, RPPH1, PTAR1, GLIPR1L1, CEND1, ADAMTS6, LSR, PRPF38A, SMAD4, APOM, TTC19, H2BC11, FMC1, PRKAR1A, LACTB2, LOC284294, MED20, CPT2, PPAT, CELF6, FAM76B, CISD2, RNASEK-C17orf49, ASH2L, SCAF8,
RNU12, XRN2, LTV1, SFTA3, PRICKLE2, TFCP2, MRPL54, COL21A1, CAND1, PCIF1, SETD1A, SMARCAD1, TRIM14, MIR23A, ARID2, APTX, RBFOX3, TCAIM, TRAF3IP2-AS1, RANGRF, ACBD5, RCE1, MIER1, PCDHGA11, BRI3BP,
NQO1, TEX14, HACD3, EWSR1, VTN, TEP1, RPN2, LANCL2, IMMP2L, SRSF7, SH3RF1, NLRX1, KAT7, UBE2H, DMAC2, ZNHIT2, SPINT2, TROAP, SRSF4, LAMTOR2, EIF1, L2HGDH, SPHK2, PPAN-P2RY11, RPS6KA5,
HPDL, MITD1, ACOT9, ASB2, PSMG1, TCHP, EXT1, COL22A1, CNOT2, AURKA, LIN9, MRPS26, PARVA, ZNF426, MIR4285, MIR632, ZNF106, ARL1, DIPK2A, BST2, APEH, CCNL1, RIBC2, BHLHE40, LIN52,
EMP1, USP1, CEP76, GDPD1, PXT1, CDCA7, ZNF74, TLE3, NAA50, TTC3, NAA38, DMAC2L, RPP38, RBM48, OSBPL3, C6orf120, TRIM8, ECHDC1, MOCS3, ADAMTS20, RHBDD1, AADACL4, TRIOBP, DUSP3, DNAJA3,
MBTD1, TRIQK, TTLL5, SMCHD1, RREB1, USP8, ALDH16A1, RPL23, MAGOHB, CD4, SLC39A11, FRMD6-AS1, WDR33, CDC23, USP16, ARMC3, ISYNA1, SAXO4, POLDIP3, RESF1, CTNND1, XKR9, PPP2R1A, ALOX5, ZNF763,
GNPNAT1, BUD31, LDAF1, RIOK3, SMARCAL1, BTG3, XTBD1, MRPL1, C1orf198, ERG28, FASTKD4, DR1, PAIP2, GPC2, LOC100129617, KCNK1, AGO4, MYH2, UBE2I, GYPC, PLAC9, RHOF, MRPS28, WASHC4, CCDC82,
ZNF391, NUDT5, MRPL35, ZNF274, SLC38A9, KYAT3, NCAPH, ACSS2, NDUFB6, LINC00574, TMEM97, ITPR3, LOC643770, ZNF850, GPC3, NOS1, UHRF2, SF3B3, MSX2, PLEKHA5, LINC00320, MCPH1, METTL21A, TMPRSS4, PHF5A,
RIPOR2, IFT70B, TMEM107, LAMTOR5, DVL3, ECI1, SDS, MANEA, PREX2, HACD2, ARF4, ZNF281, QPCTL, GDPD3, ATP6V0E2, EGFEM1P, DSP, EPHA2, STAC, ZNF644, MAP3K7, DYNLRB2, CXADR, H2BC6, ZC2HC1C,
LOC100128239, ZDHHC4, MGA, EFHB, GEM, ULBP1, THAP8, TIRAP, LOC283299, FAM171B, USP19, TNS2, RHOQ, SNHG29, ETNK1, GSTM4, OLMALINC, PSPH, CD2BP2, STXBP2, MAP1LC3B2, CYTH4, RBM14, SLC35A4, CCDC83,
CDC123, SNORD55, POLR2M, NHLRC4, IST1, MTARC2, TPM4, TRUB1, ETV1, REEP3, NDUFS3, CDH11, SLC12A8, KCNH8, TMEM138, GLG1, GARS1, RNU4ATAC, KAT6B, ZNF414, TMEM164, ANKRD17, PDGFD, TIMM9, PDCL3,
MIR27A, PODNL1, SYF2, MYO1E, INPP5J, MYH7B, PIMREG, ZFYVE16, RAET1K, FDX2, ZSCAN25, SON, H3C11, ACAD9, PDP1, LOC100506178, SIPA1L3, MMRN2, CEP20, PARP14, HBS1L, SPINDOC, ENO1-AS1, PTP4A1, SACK1B,
USP53, SERP1, SUCLA2, ANKRD13A, KCNG1, CYP51A1, TSLIG2, CFAP44, TBC1D19, BICD1, MSANTD1, DYNLT5, OLFML2A, OCIAD1, CCT6B, VPS45, TRPM3, ALDH6A1, IGSF9, G6PC3, SDSL, TINAGL1, DHTKD1, NUP88, TMEM278,
FAF2, RNF135, DHX8, DCLRE1A, SNRPE, MRPS15, APOBEC3F, CCDC122, SEC23A, CFAP77, EVX1, FAM117B, SRRM2, CENPBD1P, GMNN, RMI1, ZFP82, PVR, ZNF615, THAP5, SLC35F5, ATP5F1B, TYMP, APP, CRYGN,
PAPSS1, MED1, TYW3, RAB39A, RBM33, KLHDC2, CTDSP2, SPATA17, PYCR1, CDC14A, HNRNPF, DET1, SH3BGRL3, TBCC, PRMT7, PPM1D, HPCAL4, PRRC2C, MPZL3, PRELP, GOLPH3, ANKRD13C-DT, THAP2, ADAR, PAH,
PRR14, FOXL1, CCDC85B, SLC13A5, LINC00310, MIR548J, MTMR4, CLDN19, PROP1, SMG5, CFAP20DC, BCO1, PTCH2, PPIE, LOC440600, PTPN2, FGF23, FHOD1, PEBP4, HIPK3, PTBP2, RNF122, TELO2, UCP2, WDR44,
CDIN1, RNASEK, CDC37L1, RAB4A, BTG1, GTF3C4, PLAA, SERF2-C15ORF63, STRIP2, FAM120B, ZFP91, PPP1R15B, METTL25, TRDMT1, GPCPD1, H2AC15, TAF3, CLDN3, ZNF548, ADGRD2, ZC3HAV1, FAM111A, YTHDC1, LOC100506314, ZNF121,
CRYZL1, CAP1, ATP6V0B, PPWD1, ACACA, TADA2A, LRRN2, NCOA7, POLR1H, TCL6, UGDH, RPL3, EXOC7, ATP9B, NDC80, MIR3178, CENPH, MYLK2, PPP2R1B, NFKB2, PLD5, FBXL18, PLEKHJ1, TASOR, SLC5A5,
RUFY2, ZNF593, CHD2, TCP11L2, DHX36, SLC2A10, SERP2, MCUB, NOP10, SERTAD3, SSH1, ACSF2, EME1, SP6, NEXN, GRK6, ZNF169, PRPF3, LOC256880, ERLIN1, C14orf180, TUBA1B, BRAF, CCT5, ST3GAL6,
ARHGAP4, TMF1, NODAL, DDX39B, DERL2, SNX6, MIR423, ZNF277, PGBD2, WIPF3, CLDN23, XKR5, SMC4, SSBP1, CHTF8, SLC22A20P, TJP1, MORF4L2, GUF1, FKBP7, NLRP12, ZNF207, RASGRP1, FBXO30, MSX2P1,
H2AC11, ZNF18, KCTD8, UGT3A2, CDKN2AIP, SLC38A7, UPK2, FCHO2, GTF3C6, YWHAE, ADNP2, PCBP1, GSX2, FAM168A, NEFM, RGS16, PIR, MIR492, EEF1B2, RDM1, GRIN2D, GRWD1, TRPC4AP, UQCRQ, ADD2,
NUP133, C12orf60, PKP2, CWC25, LDHB, SSU72, CDON, PKIA, HMGB2, KBTBD4, RPL4, CHST6, MRGPRG-AS1, ORC1, CRYZ, ZNF701, GINS3, FLVCR1-DT, ZFP69B, ZNF335, SNHG15, SMYD5, SELENOF, MTHFS, FBXW9,
DHX9, PTPN13, SLC9A8, NEFL, TARDBP, MIR4522, STRADA, CCAR1, LINC00852, ZNF564, MIR611, NOLC1, PEF1, U2AF2, TRIM72, GRAMD1A, USP4, RFX5, RFC4, ATP5F1A, RBMXL1, GAB1, PLK4, KCNC4, TRIM2,
CD209, GULP1, TRPC5, STRIP1, TNIK, PDLIM7, PAICS, ZNF146, CCL2, RPRM, KIRREL1, MOB3A, DDR2, IFT20, TRIP6, AKAP12, THNSL2, PRMT3, FZD3, CHCHD5, BMP2K, CA11, RNF32, PCDH12, CFAP418,
CFAP107, TTC12, SLFN12, SESN2, LTN1, CA12, SMAGP, ZNF101, SLC25A13, FUCA2, LRRC59, AP3M2, MRPS12, IQGAP2, HEXIM2, LOC644656, WSB1, CAMK2D, EGLN3, CBX3P2, NCAPD2, ZDHHC5, EIF4E2, CSDC2, GAR1,
KLF6, SFSWAP, APH1B, TNFRSF21, WDR35, UFC1, GPR27, BAIAP3, LOC100287015, HCG18, MIR4653, SH3PXD2B, TBL1X, CDC73, MRPL19, TMEM268, CD55, GMEB2, OIP5-AS1, MIR570, RBM3, CAMLG, MAN2B2, ODR4, TMX4,
ZNF367, RCBTB1, BCAR3, CDCA2, TNFRSF10B, WIPF2, PRKRIP1, PSMA3-AS1, LOC100630918, SLC9B1, PDPN, PSORS1C2, CBLB, CKLF, ATP6V0A1, EHD3, CFAP210, CCNT1, DUSP4, FSAF1, ATXN1L, ANAPC15, STK38L, ADAMTS3, BBLN,
TMEM259, MIMS1, OLFML3, RIMOC1, PDK3, MYL6B, RUNDC1, SLC35G2, H2BC3, TUBA1A, PRKCI, LIN28B, ACADM, LINC02913, CCDC174, WNT10B, CDC42BPA, LCOR, SRSF1, MAP2K1, MIR92B, ZMYM5, M1AP, ATG101, RPA2,
RSF1, ENSA, CYSTM1, CLDN4, DLD, FUBP1, PRKN, ERMP1, ABCB6, MATN3, BCAT1, RAB3GAP2, STPG2, NSMAF, PRKDC, PRR15L, APH1A, SLC7A6OS, SFXN5, YTHDC2, DHRS12, C11orf71, VPS37A, TNFAIP8, NKAIN3,
TMEM91, CEP78, TMC6, KIT, STRN3, NIT1, C19orf33, EXO1, CEACAM1, APCDD1, GPR63, CHD1L, BLOC1S2, YTHDF3, C18orf63, PPP5C, KMT2A, SNRPD2, PDZRN3, CHRNA9, KIF20A, LIPG, SETD7, MIR4323, LOC100133315,
MCM5, TYW5, IMPA2, TRANK1, USP13, PROCA1, BUD23, GPN3, ZNF571, DARS1, WDR89, MRPS11, PPP1R9A, COQ3, RUSC2, SLC16A9, ALAS1, SMIM11, MIF, C11orf58, CIMAP3, GNPAT, F2RL1, FLVCR2, CENPK,
SLC25A40, SARS2, MLKL, NOP58, KIF13A, MTREX, RPL7L1, PXDN, ADAMTS7, PRUNE1, TM4SF18, CCNB1IP1, RAI14, CST11, C1RL-AS1, MAGOH, PPP4R3A, HEBP2, KCTD20, SMARCA5, C7orf25, RAB40C, AKT1S1, GLB1, C10orf88,
CNN3, PFDN2, GHITM, TNFRSF11B, LOC339529, CDO1, GPR176, MBOAT7, MTAP, SLC68A1, ZCCHC7, ZFAND5, C21orf91, UTP3, ENTR1, ITGA5, ANO6, HNRNPK, ARPIN-AP3S2, TP53BP2, RBM39, ZNF160, SELENOK, NFYA, ANKRD13C,
UST, TRA2B, HACD4, NABP1, AP5M1, CBR4, MRPL17, POGLUT1, EPRS1, USP18, AMOTL1, SPMIP3, GCN1, MIR1908, TMA16, MAP4K1, MIR4429, WBP11, SMC3, E2F2, ARL8A, CLPS, SKAP1, TEKT2, XRCC4,
MIR3184, MFSD2A, HDAC10, PFKFB2, ATP8B2, C5AR2, ALOX12, RFWD3, IDH3B, RIPK2, LOC647323, UBR4, BCAS2, USE1, RIC8A, SLC25A45, ZNF433, IL5RA, RPS8, FSTL1, SEC14L1, WHRN, C4orf36, SHISAL2B, TMEM37,
SLC15A2, PSMB5, C19orf53, TAF12, YEATS4, PPIL4, MAT2A, HRC, ABI3, SLC35A5, ST8SIA3, UBE2D3, COG4, ENC1, PARP2, LRRC8B, DNAJB9, TUBA1C, TPX2, CHMP3, H4C8, KIF5B, IFT52, MRPL46, SREK1,
PDSS1, NCLN, RABEP1, AKIRIN2, MIR375, EVA1C, SLC6A15, NHLRC2, PARD6B, DMWD, PRPF40A, PRPSAP1, CNOT1, SYNGR4, ANAPC16, CARHSP1, RPL15, JUN, PUS7, ESCO1, RBP5, TMEM184B, GYG2, ZFYVE27, ZNF140,
LEPROTL1, CSDE1, NDUFS6, IFT81, RPS26, SUCO, PCBD2, ZNF133, CLASP2, RHBDD3, TMED1, YIF1B, DEPDC1, NME6, DNAJC30, MAPK13, C3orf70, LOX, ZNF300, WDR87, PEX1, GABPB1-IT1, MINDY1, MAPDA, SNRPA,
MTHFD1L, MBNL1, PEA15, NFU1, EAPP, CACNA2D1, RUVBL1, MIR4472-1, ATP1A2, COL24A1, TOM1L1, SPRED2, GJC3, ABRACL, DCK, DBN1, SEPTIN7, ZNF562, ABTB2, ZNF397, ELOVL6, CDCA7L, CCT4, PABPN1, LY6D,
PIAS3, DNAJC27, MIR4770, RBM8A, SYTL2, SNX16, CHMP2B, LENG1, RBBP7, PCNP, TIGD1, LOC339593, DCTPP1, ZBTB25, RHOB, LCLAT1, ZNF266, RASL11B, ZNF565, ZNF442, RPL35A, LINC01547, ARID3B, CATSPERD, ZNF814,
RPL22L1, ARPP19, TGFA, ZKSCAN2, RPL37, ZC3H15, AARSD1, SMYD2, CAAP1, ZBTB20, ZNF263, FEN1, ACCS, MKX, FNBP1L, TSKU, SF3B1, SH3BGRL2, PCNA-AS1, SPART-AS1, PEAK1, EYA3, CYP2R1, AGAP11, PROSER1,
TLNRD1, RBM4B, SLFN13, VHL, TCIRG1, MEST, MAPRE1, MPDU1, ACTR3, L1TD1, IQSEC1, HNRNPDL, GORAB, ZNF302, PIF1, FAM234A, SULT4A1, GBA1, COQ8A, LOC400620, SLX9, B2M, NDUFS1, C12orf56, MAGEF1,
GSS, LYN, GALNT6, DCTN4, PPAN, WARS2, MIR3654, TNKS, C1orf210, MANBAL, SRRM1, INAVA, SPMIP5, NOL4, PALMD, HLA-L, CARD9, MORF4L1, DGUOK, PICALM, APOC1P1, TMEM258, CNTLN, FAM13B, RAB10,
ZFAND3, ARPIN, MBOAT1, CNKSR3, PON2, RAN, CCDC87, PLA2G6, RPL18, CLTC, RNF6, CSE1L, LGALS12, ZBTB47, SYNJ2, YES1, C19orf48P, HERC4, TJP2, WDR54, TAF6L, COX5B, PMF1-BGLAP, YWHAQ, APBB3,
TYW2, SNHG20, OSER1, GLRA3, TBX1, HSPBAP1, PRMT2IP, B9D2, KIF15, CCDC167, DNAAF19, ILF3, EMB, CPNE8, FOXRED2, PPP1R3D, SAMD12-AS1, WDR6, OSCP1, UPF2, RPL13, PAX7, SASH1, COPS7B, EMILIN2,
ZNF253, RNF121, UBTD2, DLAT, DCAF8, WDR17, HOMER1, GTPBP8, TPGS1, MIR520B, RNF34, PRDM10, CEP70, TPT1, PPP1R12A, ZNF532, USP3, PIGP, HMGCR, CD2AP, ZNF10, GALNT10, TNFAIP1, THRAP3, NNAT,
PMPCA, SMC1B, SLC40A1, HENMT1, CREG1, CELF1, USP47, EEF1A1, EZR, MYO10, NXPH2, LOC100507564, BYSL, BTF3L4, CLN5, SFT2D2, ARID1B, LIAS, AGO3, ERICH6B, PCGF6, AGMAT, HIF1A, ERLEC1, MIR219B,
LOC100270746, RPL31, PSMC5, UBAP1, RPS13, PYCARD, MMP16, ARL6IP6, SOST, SYCE2, CBY1, RHOJ, ZRANB3, STC2, CUL7, FLJ36000, C21orf58, PIGU, KLHL30, SRPRA, RPP38-DT, WDR4, DOCK4, DPM1, QPCT,
ZCCHC8, DEPDC4, CD82, SLFN5, BRCA2, MSANTD2, AP1G1, PSMD7, TMUB2, SLC7A8, SMTN, ANAPC1, TAPBPL, CXCL5, FSBP, EIF5A, WASH2P, PHOSPHO2, CYB561A3, DKK3, RBBP4, TMEM171, AFG3L1P, GART, ACAN,
MYOM3, USO1, ZFP91-CNTF, LOC400940, SMAP1, SPATA2, HSPA5, PGAP4, SGF29, H4C4, WDR48, HNRNPH1, SUGT1, PJA2, ZNF93, DUSP6, CNOT7, CHCT1, CA14, PPP2CA, S100A1, SNRPG, LOXL3, RRAS, F2RL3,
FBXO47, ATG3, PTPN4, DHX35, SWAP70, LNPEP, CEP135, PIGY, IL27RA, ZNF524, RBM14-RBM4, RMDN3, THOC1, ZNF544, MRC2, RTL4, PRX, DNAJC27-AS1, TXN2, CDKN3, MIR4645, TSSK6, CAPZB, FOXH1, FABP5,
ARHGEF16, HDGFL3, DMTF1, F11, EIF2S2, ZNF790, TSPAN11, IVNS1ABP, FEZ1, INAFM1, HMGN3, CCNT2, UTP4, CXXC4, MRPL13, FAM162B, PRDX3, SENP6, GPRC5C, MAMDC2, GABPB2, RIN1, ATP8B1, RAB23, ACBD6,
H2AZ1, MTHFD2L, GNRHR2

Set: H2BK20ac_H9
